# pemphigoid

Organism: Homo sapiens
Source: Harmonizome dataset GeneRIF Biological Term Annotations
Set type: biological term
Association: gene-biological term associations from literature-supported statements describing functions of genes
Measurement: association by literature curation

Genes (38):
VCAM1 HLA-DRB1 SELE SELL LAMB3 CRH IL1RN CCL1 CCL11 IL13 FCGR3B ITGB1 SERPINH1 IFNG HLA-DQB1 IL1A DSG3 PLG IL17A CD22 IL5 MIF COL17A1 ITGB3 IL1B
IL4 ICAM1 DST IL33R CCL26 LAMC1 ITGA6 TGFB1 FCGR2A FCGR3A CDH3 ITGB4 CDH1
